Proteus syndrome
Xenopus tropicalis, Alliance of Genome Resources disease annotations

A syndrome characterized by highly variable, progressive features including asymmetric and disproportionate overgrowth of body parts, connective tissue nevi, epidermal nevi, dysregulated adipose tissue, vascular malformations, dysmorphic facies with seizures or intellectual disability, and tumors that has material basis in mosaicism for a somatic activating mutation in the AKT1 gene on chromosome 14q32.3. There is significant risk of deep vein thrombosis.

Identifier: DOID:13482
Synonyms: Elephant Man Disease; partial gigantism of hands and feet, nevi, hemihypertrophy, and macrocephaly; Proteus like syndrome
Parent terms: is a bone development disease; is a syndrome; is a Congenital Limb Deformities; is a Multiple Abnormalities
Evidence codes: IEA electronic annotation

Associated genes (1):
- akt1 (AKT serine/threonine kinase 1): implicated via orthology, IEA based on AKT1 (Hsa), Akt1 (Mmu)
